# esophagus squamous cell carcinoma

Organism: Drosophila melanogaster
Source: Alliance of Genome Resources disease annotations
Evidence codes: IEA electronic annotation

An esophageal carcinoma that derives from epithelial squamous cells located in the esophagus.

Associated genes (98):
- CG4332 (uncharacterized protein): marker via orthology, IEA based on CLPTM1L (Hsa) | implicated via orthology, IEA based on CLPTM1L (Hsa)
- nAChRalpha6 (nicotinic Acetylcholine Receptor alpha6): marker via orthology, IEA based on CHRNA7 (Hsa) | implicated via orthology, IEA based on CHRNA7 (Hsa)
- Tet (Ten-Eleven Translocation (TET) family protein): marker via orthology, IEA based on TET2 (Hsa), TET3 (Hsa) | implicated via orthology, IEA based on TET2 (Hsa)
- p53 (p53): implicated via orthology, IEA based on TP53 (Hsa)
- spok (spookier): implicated via orthology, IEA based on CYP1A1 (Hsa) | marker via orthology, IEA based on Cyp1b1 (Rno)
- upSET (upSET): marker via orthology, IEA based on SETD5 (Hsa)
- St1 (Sulfotransferase 1): implicated via orthology, IEA based on SULT1A1 (Hsa)
- RunxB (Runt related B): marker via orthology, IEA based on RUNX3 (Hsa); IEA based on RUNX2 (Hsa) | implicated via orthology, IEA based on RUNX1 (Hsa)
- CAH16 (Carbonic anhydrase 16): marker via orthology, IEA based on CA12 (Hsa)
- Pa1 (PTIP associated 1): marker via orthology, IEA based on PAGR1 (Hsa)
- spo (spook): marker via orthology, IEA based on Cyp1b1 (Rno) | implicated via orthology, IEA based on CYP1A1 (Hsa)
- Cyp12e1 (Cytochrome P450 12e1): implicated via orthology, IEA based on CYP24A1 (Hsa)
- WDR79 (WD repeat domain 79): marker via orthology, IEA based on WRAP53 (Hsa)
- lz (lozenge): implicated via orthology, IEA based on RUNX1 (Hsa)
- Kdm5 (Lysine demethylase 5): marker via orthology, IEA based on KDM5B (Hsa)
- Utx (Utx histone demethylase): marker via orthology, IEA based on KDM6A (Hsa) | implicated via orthology, IEA based on KDM6A (Hsa)
- Ercc1 (Ercc1): marker via orthology, IEA based on ERCC1 (Hsa)
- Psc (Posterior sex combs): marker via orthology, IEA based on BMI1 (Hsa)
- CG15365 (uncharacterized protein): implicated via orthology, IEA based on LZTS1 (Hsa)
- XRCC1 (XRCC1): implicated via orthology, IEA based on XRCC1 (Hsa)
- Cyp12a4 (Cytochrome P450 12a4): implicated via orthology, IEA based on CYP24A1 (Hsa)
- CG45002 (uncharacterized protein): marker via orthology, IEA based on FAP (Hsa)
- agt (O-6-alkylguanine-DNA alkyltransferase): implicated via orthology, IEA based on MGMT (Hsa)
- GstT2 (Glutathione S transferase T2): implicated via orthology, IEA based on GSTT1 (Hsa)
- ptc (patched): marker via orthology, IEA based on PTCH1 (Hsa)
- tefu (telomere fusion): marker via orthology, IEA based on ATM (Hsa)
- Cyp49a1 (Cytochrome P450 49a1): implicated via orthology, IEA based on CYP24A1 (Hsa)
- fkh (fork head): implicated via orthology, IEA based on FOXA1 (Hsa)
- Antp (Antennapedia): marker via orthology, IEA based on HOXB7 (Hsa)
- Prosbeta1 (Proteasome beta1 subunit): marker via orthology, IEA based on PSMB9 (Hsa)
- CG11034 (uncharacterized protein): marker via orthology, IEA based on DPP4 (Hsa)
- CAH6 (Carbonic anhydrase 6): marker via orthology, IEA based on CA12 (Hsa)
- nAChRalpha3 (nicotinic Acetylcholine Receptor alpha3): marker via orthology, IEA based on CHRNA5 (Hsa), CHRNB4 (Hsa) | implicated via orthology, IEA based on CHRNA5 (Hsa)
- CG17684 (uncharacterized protein): marker via orthology, IEA based on FAP (Hsa)
- exd (extradenticle): marker via orthology, IEA based on PBX3 (Hsa)
- emb (embargoed): marker via orthology, IEA based on XPO1 (Hsa)
- Odc1 (Ornithine decarboxylase 1): implicated via orthology, IEA based on AZIN1 (Hsa)
- nAChRalpha1 (nicotinic Acetylcholine Receptor alpha1): marker via orthology, IEA based on CHRNA5 (Hsa) | implicated via orthology, IEA based on CHRNA5 (Hsa)
- FER (FER tyrosine kinase): implicated via orthology, IEA based on FES (Hsa)
- CAH4 (Carbonic anhydrase 4): marker via orthology, IEA based on CA12 (Hsa)
- CAH7 (Carbonic anhydrase 7): marker via orthology, IEA based on CA12 (Hsa)
- Mlh1 (Mlh1): implicated via orthology, IEA based on MLH1 (Hsa)
- Calr (Calreticulin): implicated via orthology, IEA based on CALR (Hsa)
- run (runt): marker via orthology, IEA based on RUNX3 (Hsa); IEA based on RUNX2 (Hsa)
- Ephrin (ephrin): marker via orthology, IEA based on EFNB2 (Hsa)
- btl (breathless): implicated via orthology, IEA based on FGFR4 (Hsa)
- Axn (Axin): marker via orthology, IEA based on AXIN1 (Hsa)
- nAChRalpha7 (nicotinic Acetylcholine Receptor alpha7): implicated via orthology, IEA based on CHRNA7 (Hsa) | marker via orthology, IEA based on CHRNA7 (Hsa)
- rictor (rapamycin-insensitive companion of Tor): marker via orthology, IEA based on RICTOR (Hsa) | implicated via orthology, IEA based on RICTOR (Hsa)
- CAH5 (Carbonic anhydrase 5): marker via orthology, IEA based on CA12 (Hsa)
- Cyp12a5 (Cytochrome P450 12a5): implicated via orthology, IEA based on CYP24A1 (Hsa)
- GstT4 (Glutathione S transferase T4): implicated via orthology, IEA based on GSTT1 (Hsa)
- raskol (raskol): marker via orthology, IEA based on DAB2IP (Hsa)
- hop (hopscotch): marker via orthology, IEA based on JAK2 (Hsa)
- mnd (minidiscs): marker via orthology, IEA based on SLC7A5 (Hsa)
- nAChRbeta2 (nicotinic Acetylcholine Receptor beta2): marker via orthology, IEA based on CHRNA5 (Hsa) | implicated via orthology, IEA based on CHRNA5 (Hsa)
- nAChRalpha4 (nicotinic Acetylcholine Receptor alpha4): marker via orthology, IEA based on CHRNA5 (Hsa) | implicated via orthology, IEA based on CHRNA5 (Hsa)
- cora (coracle): implicated via orthology, IEA based on EPB41L3 (Hsa)
- RunxA (Runt related A): marker via orthology, IEA based on RUNX2 (Hsa); IEA based on RUNX3 (Hsa) | implicated via orthology, IEA based on RUNX1 (Hsa)
- gbb (glass bottom boat): marker via orthology, IEA based on BMP6 (Hsa)
- Pc (Polycomb): marker via orthology, IEA based on CBX8 (Hsa)
- spel1 (spellchecker1): implicated via orthology, IEA based on MSH2 (Hsa)
- Kdm4B (Lysine demethylase 4B): marker via orthology, IEA based on KDM4C (Hsa) | implicated via orthology, IEA based on KDM4C (Hsa)
- JhI-21 (Juvenile hormone Inducible-21): marker via orthology, IEA based on SLC7A5 (Hsa)
- GstT3 (Glutathione S transferase T3): implicated via orthology, IEA based on GSTT1 (Hsa)
- Cyp301a1 (Cytochrome P450 301a1): implicated via orthology, IEA based on CYP24A1 (Hsa)
- Jra (Jun-related antigen): marker via orthology, IEA based on JUNB (Hsa)
- nAChRbeta1 (nicotinic Acetylcholine Receptor beta1): implicated via orthology, IEA based on CHRNA5 (Hsa) | marker via orthology, IEA based on CHRNA5 (Hsa), CHRNB4 (Hsa)
- Cyp12b2 (Cytochrome P450 12b2): implicated via orthology, IEA based on CYP24A1 (Hsa)
- Cyp12d1-p (Cytochrome P450 12d1 proximal): implicated via orthology, IEA based on CYP24A1 (Hsa)
- CAH9 (Carbonic anhydrase 9): marker via orthology, IEA based on CA12 (Hsa)
- Kdm4A (Lysine demethylase 4A): marker via orthology, IEA based on KDM4C (Hsa) | implicated via orthology, IEA based on KDM4C (Hsa)
- spen (split ends): implicated via orthology, IEA based on SPEN (Hsa)
- E(z) (Enhancer of zeste): marker via orthology, IEA based on EZH2 (Hsa)
- Cyp12c1 (Cytochrome P450 12c1): implicated via orthology, IEA based on CYP24A1 (Hsa)
- G9a (G9a): marker via orthology, IEA based on EHMT1 (Hsa), EHMT2 (Hsa); IEA based on EHMT1 (Hsa)
- htl (heartless): implicated via orthology, IEA based on FGFR4 (Hsa)
- Gpxl (Glutathione peroxidase-like): implicated via orthology, IEA based on GPX3 (Hsa)
- St3 (Sulfotransferase 3): implicated via orthology, IEA based on SULT1A1 (Hsa)
- Eph (Eph receptor tyrosine kinase): marker via orthology, IEA based on EPHB4 (Hsa)
- Wwox (WW domain containing oxidoreductase): implicated via orthology, IEA based on WWOX (Hsa)
- Akt (Akt kinase): marker via orthology, IEA based on AKT1 (Hsa)
- Gcn5 (Gcn5 acetyltransferase): marker via orthology, IEA based on KAT2B (Hsa)
- HtrA2 (HTRA2-related serine protease): marker via orthology, IEA based on HTRA1 (Hsa)
- trr (trithorax-related): implicated via orthology, IEA based on KMT2D (Hsa)
- ome (omega): marker via orthology, IEA based on DPP4 (Hsa), FAP (Hsa)
- Psi (P-element somatic inhibitor): marker via orthology, IEA based on FUBP1 (Hsa)
- Odc2 (Ornithine decarboxylase 2): implicated via orthology, IEA based on AZIN1 (Hsa)
- Lpt (Lost PHDs of trr): implicated via orthology, IEA based on KMT2C (Hsa)
- fra (frazzled): implicated via orthology, IEA based on DCC (Hsa)
- Eaat1 (Excitatory amino acid transporter 1): marker via orthology, IEA based on SLC1A5 (Hsa)
- nAChRalpha5 (nicotinic Acetylcholine Receptor alpha5): marker via orthology, IEA based on CHRNA7 (Hsa) | implicated via orthology, IEA based on CHRNA7 (Hsa)
- kug (kugelei): implicated via orthology, IEA based on FAT1 (Hsa)
- kar (karmoisin): marker via orthology, IEA based on SLC16A10 (Hsa)
- Egfr (Epidermal growth factor receptor): marker via orthology, IEA based on ERBB4 (Hsa); IEA based on EGFR (Hsa) | implicated via orthology, IEA based on ERBB4 (Hsa)
- Cyp12d1-d (Cytochrome P450 12d1 distal): implicated via orthology, IEA based on CYP24A1 (Hsa)
- GstT1 (Glutathione S transferase T1): implicated via orthology, IEA based on GSTT1 (Hsa)
- Mmp2 (Matrix metalloproteinase 2): marker via orthology, IEA based on MMP14 (Hsa)

Identifier: DOID:3748
Synonyms: esophageal squamous cell carcinoma; oesophagus squamous cell carcinoma; SCC of esophagus; SCC of oesophagus; squamous cell carcinoma of esophagus
Parent terms: is a esophageal carcinoma; is a squamous cell carcinoma; is a Aerodigestive Tract Squamous Cell Carcinoma
